negative regulation of DNA recombination at telomere
Canis lupus familiaris, Gene Ontology annotations

Any process that stops, prevents, or reduces the frequency, rate or extent of genetic recombination within the telomere.

Identifier: GO:0048239
Synonyms: down regulation of telomeric recombination at telomere; down-regulation of telomeric recombination at telomere; downregulation of telomeric recombination at telomere; negative regulation of telomeric recombination at telomere; suppression of telomeric recombination at telomere
Parent terms: is a negative regulation of DNA recombination; is a regulation of DNA recombination at telomere
Child terms with annotated genes: negative regulation of telomere maintenance via recombination (1)
Aspect: biological process
Evidence codes: IEA electronic annotation

Genes annotated directly (1):
- TERF2IP (TERF2 interacting protein): involved in, IEA

Further genes annotated to more specific terms (1):
TERF2
